Organism: Homo sapiens
Source: Gene Ontology annotations
Aspect: molecular function
Evidence codes: EXP inferred from experiment; IBA biological aspect of ancestor; IC inferred by curator; IDA direct assay; IEA electronic annotation; IMP mutant phenotype; IPI physical interaction; ISS sequence or structural similarity; NAS non-traceable author statement; TAS traceable author statement

Genes annotated directly (333):
- ACE: enables, IDA PMID:12540854
- ACE2: enables, TAS PMID:10924499
- ACER3: enables, IDA PMID:30575723
- ACMSD: enables, IDA PMID:19843166; IDA PMID:25392945
- ACR: enables, NAS PMID:6815104
- ADA: enables, IMP PMID:7599635; ISS; IEA
- ADA2: enables, IDA PMID:20147294
- ADAM30: enables, TAS PMID:10512762
- ADAM33 (ADAM metallopeptidase domain 33): enables, NAS PMID:11814695
- ADAM8: enables, TAS PMID:18397961
- ADAMDEC1: enables, NAS PMID:12037602
- ADAMTS13: enables, TAS PMID:11557746
- ADAMTS3: enables, NAS PMID:11408482
- ADAMTS4: enables, IDA PMID:18042673
- ADAT2: enables, IEA; ISS
- ADH1A: enables, IEA; IBA
- ADH1B: enables, IDA PMID:9982; IEA; IBA
- ADH1C: enables, IEA; IBA
- ADH4: enables, IDA PMID:10407146; IEA; IBA
- ADH5: enables, IDA PMID:6375718; IEA; IBA
- ADH6: enables, NAS PMID:1593644; IEA; IBA
- ADH7: enables, IEA; IBA
- AIRE: enables, IDA PMID:19446523
- ALAD: enables, IDA PMID:11032836
- ALKBH8: enables, IDA PMID:22065580
- APIP: enables, IDA PMID:24367089; IEA
- APOBEC1: enables, TAS PMID:7736571; IEA
- APOBEC3F (apolipoprotein B mRNA editing enzyme catalytic subunit 3F): enables, IDA PMID:11863358; IEA
- APOBEC3G: enables, IDA PMID:11863358; IEA
- ARHGEF2: enables, NAS PMID:11912491
- ARIH1: enables, IDA PMID:15236971; IDA PMID:23707686; IEA
- ARIH2: enables, TAS PMID:10422847; IEA
- ASAH2: enables, IDA PMID:26190575
- ATP13A2: enables, ISS PMID:22361905; ISS PMID:23202360
- BAZ1B: enables, NAS PMID:11124022
- BBOX1 (gamma-butyrobetaine hydroxylase 1): enables, IDA PMID:20599753
- BHMT: enables, IDA PMID:12220488; IDA PMID:18230605; IEA
- BHMT2: enables, IDA PMID:18230605; IEA
- BIRC2 (baculoviral IAP repeat containing 2): enables, IDA PMID:19153467; IDA PMID:20447407
- BIRC5: enables, IDA PMID:10876248; NAS PMID:10949039
- BKGD: enables, IDA PMID:16522806; IBA
- BLM: enables, IDA PMID:24816114; IDA PMID:25901030
- BMI1: enables, IDA PMID:16714294
- BRCA1: enables, TAS PMID:8944023; IEA
- CA12: enables, TAS PMID:9636197; IEA
- CA2: enables, IDA PMID:3151020; IEA
- CA9: enables, IDA PMID:18703501; IDA PMID:19805286; IEA
- CAD: enables, IDA PMID:24332717
- CALB1: enables, IMP PMID:18359862
- CALR: enables, TAS PMID:15474971
- CBLB: enables, TAS PMID:7784085
- CBLC: enables, TAS PMID:10362357
- CD4: enables, IDA PMID:9668045
- CDA: enables, IDA PMID:15689149; IEA
- CDADC1: enables, IMP PMID:26945630; IEA
- CDO1 (cysteine dioxygenase type 1): enables, IDA PMID:17135237; IEA
- CHD3: enables, TAS PMID:7560064; NAS PMID:9688266
- CHD4: enables, TAS PMID:7560064
- CHMP1A: enables, TAS PMID:8863740
- CHORDC1: enables, IBA; IEA
- CIZ1: enables, TAS PMID:10529385; IEA
- CLIP1: enables, IDA PMID:17828275
- CPA2: enables, IDA PMID:2920728; IEA
- CRIP1: enables, IDA PMID:9126610; IBA
- CRIP2: enables, TAS PMID:8824798
- CSRP1: enables, TAS PMID:1374386
- CTCF (CCCTC-binding factor): enables, TAS PMID:8649389
- CXXC4: enables, IDA PMID:29276034; IEA
- CXXC5: enables, IDA PMID:29276034; IEA
- CYLD: enables, IDA PMID:18313383
- CZIB: enables, IDA PMID:30260988; IDA PMID:30280012; IBA
- D2HGDH: enables, IDA PMID:33431826
- DHH: enables, IDA PMID:19561611
- DHX58: enables, IDA PMID:19278996; IBA
- DNAJC24 (DnaJ heat shock protein family (Hsp40) member C24): enables, IDA PMID:22367199
- DPEP1: enables, IDA PMID:12144777; IDA PMID:19879002
- DPF3: enables, NAS PMID:8812431
- DPP3: enables, IDA PMID:10387075; IDA PMID:9425109; IEA
- DUSP12: enables, IDA PMID:10446167; TAS PMID:10446167
- ECE1: enables, IDA PMID:18992253
- EEA1: enables, TAS PMID:11741531
- EGR1: enables, IDA PMID:25258363
- ENPP2: enables, IDA PMID:26371182; ISS; IBA; IEA
- ENPP3: enables, IDA PMID:29717535
- ENPP5: enables, IDA PMID:28898552; IEA
- ENPP7: enables, IDA PMID:28292932
- EPRS1: enables, IDA PMID:24100331
- ERAP1: enables, NAS PMID:10220586; IEA
- ERAP2: enables, TAS PMID:12799365; IEA
- ESCO1: enables, IDA PMID:27803161
- FBXL19: enables, IDA PMID:29276034; IEA
- FNTB: enables, IDA PMID:16893176
- GALT: enables, IDA PMID:27005423; IEA
- GCH1: enables, IDA PMID:11087827; IDA PMID:14717702
- GDA (guanine deaminase): enables, TAS PMID:10075721; IEA; IBA
- GLI2: enables, IDA PMID:8378770
- GLO1: enables, IDA PMID:23122816; IDA PMID:9705294; IEA
- GLRA1: enables, IMP PMID:16144831
- GTF2B: enables, IDA PMID:11045620
- HDAC4: enables, IDA PMID:18614528
- HHIP: enables, IDA PMID:19561609
- HIF1AN: enables, IDA PMID:12446723
- HRG: enables, IDA PMID:15138272; IDA PMID:16436387; IDA PMID:21304106; IBA
- IDE: enables, IDA PMID:17613531; IDA PMID:19321446; IEA
- IFIH1: enables, IDA PMID:19380577; IDA PMID:19531363; IBA
- IKZF4: enables, IMP PMID:15491138
- IKZF5: enables, IMP PMID:15491138
- ISCU (iron-sulfur cluster assembly enzyme): enables, IDA PMID:30031876
- ITGB1BP2: enables, IBA; IEA
- ITPR3: enables, IDA PMID:37898605
- KAT6A: enables, IDA PMID:17925393
- KDM1B: enables, IDA PMID:23260659; IDA PMID:23266887; IEA
- KDM2A: enables, IDA PMID:29276034; IEA
- KDM2B: enables, IDA PMID:29276034; IEA
- KDM4A: enables, IDA PMID:27214403
- KDM4C: enables, IDA PMID:21914792
- KDM5A: enables, IDA PMID:19430464; IDA PMID:27499454; IEA
- KDM5B: enables, IDA PMID:24952722; IDA PMID:27214403; IMP PMID:28262558; IEA
- KDM5C: enables, IDA PMID:27214403; IEA
- KDM7A: enables, IDA PMID:20023638; IEA
- KLF4: enables, NAS PMID:9422764
- KLF7: enables, TAS PMID:9774444
- KMT2A: enables, IDA PMID:16990798; IDA PMID:19187761; IDA PMID:29276034; IEA
- KMT2B: enables, IDA PMID:29276034; IEA
- KNG1: enables, NAS PMID:12911595
- KPNB1: enables, TAS PMID:7615630
- LACTB2 (lactamase beta 2): enables, IDA PMID:26826708
- LANCL1: enables, IDA PMID:19528316
- LCN1: enables, IDA PMID:15489503
- LIMS1: enables, IDA PMID:19074270
- LITAF: enables, IDA PMID:27582497; IBA
- LNPEP: enables, TAS PMID:8550619; IEA
- LTA4H: enables, IMP PMID:11675384; IDA PMID:15078870; IDA PMID:18804029; TAS PMID:1881903; 1 more
- MBD1: enables, IDA PMID:29276034; IEA
- MDM2 (MDM2 proto-oncogene): enables, IDA PMID:10722742
- MDM4: enables, TAS PMID:10608892
- MEFV: enables, NAS PMID:11115844; IEA
- MME: enables, IDA PMID:8168535
- MMP1: enables, TAS PMID:2167156; IEA
- MMP10: enables, TAS PMID:2844164; IEA
- MMP12: enables, IMP PMID:11575928; TAS PMID:8226919; IEA
- MMP13: enables, IDA PMID:23913860; TAS PMID:8207000; IEA
- MMP14 (matrix metallopeptidase 14): enables, TAS PMID:8015608; IEA
- MMP15: enables, TAS PMID:7649159; IEA
- MMP16: enables, IDA PMID:27229514; TAS PMID:7559440; IEA
- MMP17: enables, TAS PMID:8640782; IEA
- MMP2: enables, TAS PMID:2834383; IEA
- MMP20: enables, TAS PMID:9398237; IEA
- MMP23B: enables, NAS PMID:9988691; IEA
- MMP8: enables, TAS PMID:2164002; IEA
- MMP9: enables, TAS PMID:2551898; IEA
- MNAT1: enables, TAS PMID:8521818
- MORC2: enables, IDA PMID:29440755; IEA
- MSRB1: enables, IEA; ISS PMID:14699060
- MSRB2: enables, IEA; ISS PMID:14699060
- MSRB3 (methionine sulfoxide reductase B3): enables, IDA PMID:14699060; IEA
- MT1G: enables, IDA PMID:8119276
- MT3: enables, IDA PMID:17712581; IDA PMID:21320589; IEA
- MYCBP2: enables, IDA PMID:29643511
- MYRIP: enables, NAS PMID:11964381
- MYT1: enables, NAS PMID:1280325; IEA
- NAALADL1: enables, IDA PMID:25752612
- NAPEPLD: enables, IDA PMID:25684574; IEA
- NRG1 (neuregulin 1): enables, IPI with ChEBI:29105 PMID:25944317
- NSD1: enables, IDA PMID:21196496
- NT5E: enables, IDA PMID:22997138; IDA PMID:23142347; IDA PMID:34403084
- NUDT3 (nudix hydrolase 3): enables, IDA PMID:34788624
- P2RX4: enables, ISS PMID:12819199
- PAM: enables, IDA PMID:12699694
- PAPPA: enables, NAS PMID:10077652; NAS PMID:10913121; TAS PMID:7508748
- PAPPA2: enables, NAS PMID:11264294
- PARP1: enables, IDA PMID:18055453; IDA PMID:21233213; IEA
- PDE2A: enables, IDA PMID:15938621
- PDXK: enables, IDA PMID:10987144
- PEX10: enables, NAS PMID:10862081; IEA
- PEX12: enables, IMP PMID:10562279; IEA
- PHEX: enables, TAS PMID:9070861
- PHF2: enables, IDA PMID:20129925; IEA
- PHF5A: enables, IDA PMID:28541300
- PHF8: enables, IDA PMID:20023638; IEA
- PIAS2: enables, TAS PMID:9256341; IEA
- PIAS4: enables, NAS PMID:9724754; IEA
- PITRM1: enables, IDA PMID:24931469
- PLA2G15: enables, IDA PMID:30830753
- PLSCR1: enables, IDA PMID:27206388
- PML: enables, IDA PMID:7729428; IEA
- POLA1: enables, IDA PMID:26975377
- POLR1A: enables, IDA PMID:34671025; IDA PMID:34887565
- POLR1B: enables, IDA PMID:34671025; IDA PMID:34887565; IEA
- POLR2A: enables, IDA PMID:27193682
- POLR2I: enables, TAS PMID:8265347; IEA
- POLR2K: enables, TAS PMID:7651387; IEA
- POLR2L: enables, IDA PMID:34675218; IEA; IBA
- POLR3A: enables, IDA PMID:34675218
- POLR3B: enables, IDA PMID:34675218; IEA
- POLR3K: enables, IDA PMID:34675218; IEA
- PPARG: enables, IDA PMID:19043829; IEA
- PRDM2: enables, NAS PMID:7538672
- PRIM1: enables, IDA PMID:24043831; IDA PMID:25550159; IDA PMID:26975377
- PRIMPOL: enables, IDA PMID:24682820
- PRKN: enables, TAS PMID:23626584; IEA
- PRM2: enables, EXP PMID:2243113; IDA PMID:2243113
- PTPN1: enables, IDA PMID:18074158
- QPCT: enables, IDA PMID:21288892; IBA
- QPCTL: enables, IDA PMID:21288892; IBA
- RABIF: enables, IDA PMID:7619808
- RASGRP1: enables, IMP PMID:23908768
- RASSF1: enables, TAS PMID:11333291
- RBAK: enables, NAS PMID:10702291
- RBSN: enables, NAS PMID:11062261
- RCHY1: enables, IDA PMID:19043414; IEA
- RGN: enables, IDA PMID:20329768
- RICTOR: enables, IDA PMID:33158864
- RIGI: enables, IDA PMID:18243112; IBA
- RNF11: enables, TAS PMID:10673045
- RNF112: enables, NAS PMID:8660987
- RNF125: enables, IDA PMID:27411375
- RNF2: enables, IDA PMID:16714294
- RNF26: enables, NAS PMID:11352657
- RNF5: enables, TAS PMID:9533025
- RNF7: enables, TAS PMID:10082581; IEA
- RNF8: enables, IDA PMID:22980979
- RNPEP (arginyl aminopeptidase): enables, NAS PMID:12119107; IEA
- RPS27: enables, NAS PMID:8407955
- RPS29: enables, IDA PMID:25957688; IDA PMID:8781548; IEA; IBA
- RXRA: enables, IDA PMID:19043829; EXP PMID:9698548; IEA
- S100A12: enables, TAS PMID:11522286; TAS PMID:18443896
- S100A13: enables, IDA PMID:12118070
- S100A5: enables, IDA PMID:19536568
- S100A7: enables, NAS PMID:10026247
- S100A8: enables, TAS PMID:22489132
- S100A9: enables, TAS PMID:22489132
- S100B: enables, IDA PMID:20950652; IEA
- SAMHD1: enables, IDA PMID:24217394
- SAP30L: enables, IDA PMID:19015240; IDA PMID:26609676
- SEC23A: enables, IDA PMID:18843296; IEA
- SEC24A: enables, IDA PMID:18843296; IEA; IBA
- SEC24B: enables, IDA PMID:18843296; IEA; IBA
- SEC24C: enables, IDA PMID:18843296; IEA; IBA
- SEC24D: enables, IDA PMID:18843296; IEA; IBA
- SEMG1: enables, IMP PMID:15563730
- SEMG2 (semenogelin 2): enables, IMP PMID:15563730
- SHH: enables, IDA PMID:19561609
- SIAH1: enables, IDA PMID:11863358; IDA PMID:16085652; IEA; ISS
- SIRT2: enables, IDA PMID:11427894
- SIRT3: enables, IDA PMID:19535340
- SIRT5: enables, IDA PMID:22076378; IEA
- SIVA1: enables, IDA PMID:16683188
- SKI: enables, IDA PMID:12419246
- SLC30A8: enables, IC PMID:15331542
- SLC39A4: enables, IMP PMID:25882556
- SLC4A8: enables, IDA PMID:28935959
- SLU7: enables, IDA PMID:15181151
- SMAD3: enables, IDA PMID:12686552
- SMPD1: enables, IDA PMID:8702487; IDA PMID:9660788; IEA
- SMPDL3A: enables, IDA PMID:26783088
- SNCA: enables, IDA PMID:11850416
- SNRPC: enables, IDA PMID:15312772; IEA
- SOD1: enables, IDA PMID:17381088
- SORD: enables, IDA PMID:12962626; IEA; ISS
- SUV39H2: enables, IDA PMID:20084102; IEA
- TAB2: enables, IDA PMID:22158122
- TAB3: enables, IDA PMID:22158122
- TARS1: enables, IDA PMID:25824639
- TES: enables, IDA PMID:21278383; IEA
- TET1: enables, IDA PMID:29276034; IEA
- TET2: enables, IDA PMID:24315485
- TET3 (tet methylcytosine dioxygenase 3): enables, IDA PMID:29276034; IEA
- THAP1: enables, IDA PMID:15863623; IDA PMID:18073205
- THAP11: enables, IDA PMID:23306615
- TIMM10: enables, TAS PMID:10552927
- TIMM13: enables, TAS PMID:10552927
- TIMM8B (translocase of inner mitochondrial membrane 8 homolog B): enables, TAS PMID:10552927
- TIMM9: enables, TAS PMID:10552927
- TIMP1: enables, IDA PMID:22427646
- TIMP2: enables, IDA PMID:24073280
- TK1: enables, IDA PMID:17407781
- TMEM163: enables, ISS; IBA; IEA
- TNFSF10: enables, IDA PMID:26457518
- TNKS: enables, IDA PMID:18436240
- TP53: enables, TAS PMID:10065153
- TRAF7 (TNF receptor associated factor 7): enables, NAS PMID:14743216; IEA
- TRIM2: enables, NAS PMID:11331580; IEA
- TRIM24: enables, IDA PMID:21164480; IEA
- TRIM28: enables, IDA PMID:10653693; IDA PMID:11226167; IEA
- TRIM54: enables, NAS PMID:11243782; IEA
- TRIM8: enables, NAS PMID:11118312
- TRPS1 (transcriptional repressor GATA binding 1): enables, TAS PMID:10615131; IEA
- UBA5: enables, IDA PMID:27653677; IDA PMID:30412706
- UHRF1: enables, IDA PMID:21777816
- USP16: enables, IDA PMID:17512543; IEA
- USP33: enables, IDA PMID:17766394; IEA
- WDFY1 (WD repeat and FYVE domain containing 1): enables, NAS PMID:11739631
- WT1: enables, IDA PMID:15518539; IDA PMID:25258363
- ZACN: enables, IDA (directly positively regulates ligand-gated monoatomic ion channel activity) PMID:12381728
- ZBTB48: enables, IDA PMID:39562739
- ZCCHC4: enables, IDA PMID:31695039; IEA
- ZDHHC20: enables, IDA PMID:29326245
- ZEB1: enables, TAS PMID:8138542
- ZFP37: enables, NAS PMID:9585434
- ZFPL1: enables, NAS PMID:9653652
- ZFPM2: enables, NAS PMID:10438528
- ZFYVE1: enables, NAS PMID:11739631
- ZIM2: enables, NAS PMID:10708526
- ZKSCAN5: enables, NAS PMID:10585779
- ZMPSTE24: enables, IDA PMID:23539603
- ZMYM2: enables, NAS PMID:9576949; IEA
- ZMYND11: enables, IDA PMID:24675531; ISS; IEA
- ZMYND8: enables, IDA PMID:28966017; IEA
- ZNF117: enables, NAS PMID:2505992
- ZNF146: enables, TAS PMID:8665923
- ZNF184: enables, NAS PMID:9073517
- ZNF185: enables, TAS PMID:9268636
- ZNF195: enables, NAS PMID:9344677
- ZNF2: enables, NAS PMID:1945843
- ZNF205: enables, NAS PMID:9787081
- ZNF208: enables, NAS PMID:9724325
- ZNF212: enables, NAS PMID:7633419
- ZNF214: enables, NAS PMID:10762538
- ZNF22: enables, TAS PMID:1946370
- ZNF282: enables, NAS PMID:9396811
- ZNF3: enables, NAS PMID:2288909
- ZNF331: enables, NAS PMID:10502321
- ZNF593: enables, IMP PMID:18287285; IEA
- ZNF675: enables, NAS PMID:11751921
- ZNF711: enables, IDA PMID:39180464
- ZNF75D: enables, NAS PMID:8288223
- ZNF8: enables, NAS PMID:2106481
- ZNF84: enables, NAS PMID:2505992
- ZNF90: enables, NAS PMID:2023909
- ZNF91: enables, NAS PMID:8467795
- ZNF92: enables, NAS PMID:2023909
- ZNF93: enables, NAS PMID:2023909

Genes annotated directly: enables, IEA (493):
TRIT1, TRIM33, ZFAND4, CPE, SUPT4H1, UBR3, HNF4G, MMP19, DTX4, ERVK-7, ZNF385D, ATXN7L3, PEX2, ZCCHC9, CA6, RABGEF1, ZSWIM8, NR2E1, ZNF346, MEP1A, ZCCHC3, POLR1H, NSMCE2, ZCCHC14, NR2C2,
AGBL1, RBBP6, MMP27, ZSWIM2, TRIM56, TRIM47, ZMAT1, ESR2, GATA1, RBM4B, TRAF6, A0AAQ5BHU3, BLVRA, ZCCHC13, TRIM34, ESR1, RNF14, L3MBTL4, NFX1, RORB, USP45, MARCHF11, TRIM32, CXXC1, TRIM72,
NR2C1, ANPEP, TRIM21, RNF207, TRIM50, SQSTM1, RNF216, CUL9, AGBL2, TADA2A, ZSWIM5, SF3A2, ZMYM4, TRIM43, ZGRF1, USP5, LHX1, APOBEC3D, TRIM3, TRIM61, TRIM48, TRIM51G, ESRRG, DTX2, GATA2,
ZCCHC24, CPXM1, USP22, NR5A2, CA13, GATAD1, TRHDE, ERVK-18, RNF167, CPB2, PRDM9, UBR7, NBR1, CA8, RNPEPL1, TNFAIP3, ZMAT4, APEX2, TCEA2, TRIM59, RARA, WBP4, TRIM66, USP20, TRIM43B,
MORC3, PGR, CRYZ, MARCHF4, PRICKLE4, NEIL2, TRIM49D1, EHMT1, APOBEC3H, TRAF3, ZCCHC12, PIAS1, ZNF589, MARCHF8, ERVK-21, TRIM60, RNF31, RNF19B, MEP1B, HNF4A, ZSWIM1, ZGLP1, RORC, NR1D1, ZCCHC17,
ZNF318, MAP3K1, BMP1, RNF4, RBM20, MMP26, ADAMTS1, AFG3L2, NR1I3, LIN28B, ZMAT5, TRIM45, TRIM64C, PPARA, TRIM4, ZNF276, ESRRB, NR1I2, CPN1, DTNB, CA10, ZC3HC1, PGLYRP1, ZFAND5, CA14,
SOBP, CA5A, DBF4, ZMYM6, RNF217, SETDB1, TCEA1, TRAF1, ST18, TRIM49C, ERVK-25, NANOS2, NR3C1, MARCHF5, NANOS1, TRIM14, FBXO40, MORC1, LHX5, ERVK-10, SIAH2, DNAJC21, RNF24, ASTL, MBTD1,
MARCHF6, FBXO43, ERVK-6, TRIM17, XAF1, NR2F6, ZFAND3, SF3A3, BRAP, LIG3, TRIM13, ZFAND2B, ZFHX3, TRAF4, LIN28A, TRIM67, RNF145, USP39, ZMIZ1, ZPR1, TRIM62, ZZEF1, AOPEP, TADA2B, MARCHF9,
RARB, EARS2, RNF19A, NR4A2, ARK2C, RNF144B, PRICKLE2, KCMF1, TRIM37, APOBEC3B, CPA3, SEC23B, LHX3, TRIM15, ERVK-11, MIB1, PGLYRP3, NR5A1, OTUD7B, ERVK-9, ANKIB1, SETMAR, TRIM49, TRIP4, TRIM31,
ZFAND6, MMP28, TRIM39, ZFAND1, RXRB, GCM1, VAT1, TRIM42, DMD, TUT4, CPA1, VAT1L, AEBP1, CPA5, TRIM9, ADAMTS5, AARS1, HDAC6, ZFHX2, SIRT4, ADAMTS2, SF1, TRIM23, ZFHX4, PTGR3,
ERVK-5, NR3C2, NFXL1, TLL1, ZCCHC8, MARCHF1, TRIM22, ZNF385A, AGBL5, PRICKLE1, ZCCHC2, ZSWIM4, DNPEP, IGHMBP2, TRIM63, GATAD2B, MATR3, TRIM71, DTNA, APOBEC3C, APOBEC3A, CPD, MYT1L, ZCCHC7, ZNF385C,
CA7, KAT7, MMP11, ZNF622, PRKCG, ZZZ3, TRIM68, MARCHF7, RNF139, RABGGTA, SETDB2, TRIM36, ANAPC11, TRIM55, TRIM74, ADAMTS9, HLTF, CA5B, PHC2, ZNF407, TRIM52, NR4A3, TLL2, ZRANB3, COL25A1-DT,
CPO, TRIM10, TRIM44, TTF2, CA4, ZMAT2, TRAF5, LTN1, TIMM8A, TRIM7, RTL4, USP3, PDZRN3, NR4A1, RTL3, PGLYRP4, NANOS3, CPXM2, L3MBTL2, SCAPER, TRIM51, NR6A1, CPSF4, TUT7, ZMAT3,
ZFAND2A, ENPEP, CPA6, ZCCHC10, LHX4, ZNFX1, ZCWPW1, ZMIZ2, SPG7, NR2E3, RNF146, ZSWIM7, CPZ, TRIM65, OTUD7A, TRIM5, VDR, MIB2, ZMYM3, TRIM77, MORC4, TOP3A, PTER, CA11, HERC2,
TRIM38, AGBL3, NR1H4, RXRG, FBXO11, MMP7, MMP25, TRIM26, ESRRA, PGLYRP2, PIAS3, GATA3, L3MBTL3, PEG10, TRIML2, GTF2H2C, DYTN, MMP24, ZSWIM6, PHC1, CHURC1, S100A6, USP49, FBXO30, RNF144A,
CA3, TRIM27, UBR5, MMP21, CPA4, USP44, NR1H3, TRIM41, TRIM64B, ZDBF2, COQ4, DCTD, TRIM73, ZNF875, MID1, LVRN, ZFTRAF1, RTN4IP1, ZNF343, RORA, THRB, TRIM11, DNLZ, NEIL3, PRKCA,
SRSF7, PHC3, TRIM75, ZMYM5, RBX1, PRKCB, ERVK-24, MARCHF10, TRIM46, ZFR, THRA, NOAZFP, CNBP, TRAF2, ZCWPW2, ADAMTS15, TRIM58, ZNF385B, L3MBTL1, USP13, TRIM6, AGBL4, TRIM16, MMP3, ERI2,
ERVK-8, LMCD1, MTR, ZNF830, TRIM40, TRIM29, RNF151, PPARD, MARCHF3, ZFR2, NR2F1, PRICKLE3, RNF41, HERVK_113, TRIP12, CPM, MPI, MARCHF2, NPEPPSP1, ZSWIM3, UPF1, NEIL1, DNMT1, GATA5, AGTPBP1,
GTF2H2, ZCRB1, SUV39H1, AKAP8, ERVK-19, TRIM64, AARS2, SREK1IP1, RARG, ADAMTS20, AR, TRIM49B, NPEPPS, NR1D2, ZNF638, MID2, CA1, DBF4B, ZMYM1, ZNF512B, CREBBP, NR2F2, RBM4, ADAMTS8, DRP2,
TCEA3, GATA4, EHMT2, POLE, USP51, CPB1, UBR2, AICDA, UTRN, DTX1, UBR4, TRIM35, ZNF512, NR1H2, PNMA3, GATA6, EP300, UBR1

Genes annotated directly: enables, IBA (7):
- CDIP1 (cell death inducing p53 target 1)
- LITAFD (LITAF domain containing)
- ZNG1A (Zn regulated GTPase metalloprotein activator 1A)
- ZNG1B (Zn regulated GTPase metalloprotein activator 1B)
- ZNG1C (Zn regulated GTPase metalloprotein activator 1C)
- ZNG1E (Zn regulated GTPase metalloprotein activator 1E)
- ZNG1F (Zn regulated GTPase metalloprotein activator 1F)

Genes annotated directly: enables, ISS (25):
- ADAT3 (adenosine deaminase tRNA specific 3)
- ALPI (alkaline phosphatase, intestinal)
- ALPP (alkaline phosphatase, placental)
- ENPP1 (ectonucleotide pyrophosphatase/phosphodiesterase 1)
- GRIN2A (glutamate ionotropic receptor NMDA type subunit 2A)
- GRIN2B (glutamate ionotropic receptor NMDA type subunit 2B)
- HDAC10 (histone deacetylase 10)
- MT1A (metallothionein 1A)
- MT1B (metallothionein 1B)
- MT1E (metallothionein 1E)
- MT1F (metallothionein 1F)
- MT1H (metallothionein 1H)
- MT1L (metallothionein 1L (pseudogene))
- MT1M (metallothionein 1M)
- MT1X (metallothionein 1X)
- MT2A (metallothionein 2A)
- PGGT1B (protein geranylgeranyltransferase type I subunit beta)
- PHF14 (PHD finger protein 14)
- RABGGTB (Rab geranylgeranyltransferase subunit beta)
- RPH3A (rabphilin 3A)
- SHANK3 (SH3 and multiple ankyrin repeat domains 3)
- SIRT6 (sirtuin 6)
- SLFN13 (schlafen family member 13)
- ZBTB32
- ZDHHC15 (zDHHC palmitoyltransferase 15)

Genes annotated directly: enables, ISS; IEA (5):
SMPDL3B, NUDT12, RAG1, RAG2, RC3H1

Shown not to apply (2):
- UPB1 (beta-ureidopropionase 1): enables, IDA PMID:29976570
- PTGR2 (prostaglandin reductase 2): enables, IDA PMID:19000823

Complexes and other annotated entities (30):
- ZNT2-ZNT3 proton-coupled zinc antiporter complex: enables, IDA PMID:25657003
- NMDA receptor complex, GluN1-GluN2C: enables, NAS PMID:36309015
- ZNT5-ZNT6 proton-coupled zinc antiporter complex: enables, IDA PMID:19759014
- Survivin homodimer complex: enables, IDA PMID:10949038
- ZNT1-ZNT4 proton-coupled zinc antiporter complex: enables, IDA PMID:25657003
- ZNT7 proton-coupled zinc antiporter complex: enables, IDA PMID:37553324
- ZNT8 proton-coupled zinc antiporter homodimer: enables, IDA PMID:32723473
- NMDA receptor complex, GluN1-GluN2A-GluN2B: enables, ISS
- ZNT1 proton-coupled zinc antiporter homodimer: enables, IDA PMID:25657003
- SAGA complex, KAT2A variant: enables, NAS PMID:15115762
- Collagen type IX trimer: enables, NAS PMID:27897211
- ZNT2-ZNT4 proton-coupled zinc antiporter complex: enables, IDA PMID:25657003
- ZNT4 proton-coupled zinc antiporter homodimer: enables, IDA PMID:23368743
- NMDA receptor complex, GluN1-GluN2D: enables, NAS PMID:36959261
- ZNT4-ZNT10 proton-coupled zinc antiporter complex: enables, NAS PMID:26728129
- Amiloride-sensitive sodium channel complex, delta-alpha-beta-gamma: enables, ISS
- ZNT1-ZNT3 proton-coupled zinc antiporter complex: enables, NAS PMID:25657003
- ZNT3-ZNT10 proton-coupled zinc antiporter complex: enables, IDA PMID:26728129
- Mitochondrial endopeptidase ClpXP complex: enables, IDA PMID:15522782
- Amiloride-sensitive sodium channel complex, delta-beta-gamma: enables, ISS
- Protein geranylgeranyl transferase type I complex: enables, IDA PMID:8106351
- SAGA complex, KAT2B variant: enables, NAS PMID:15115762
- ZNT3 proton-coupled zinc antiporter homodimer: enables, IDA PMID:19521526
- NMDA receptor complex, GluN1-GluN2B: enables, NAS PMID:34321660
- Dermcidin antimicrobial peptide complex: enables, IPI PMID:23426625
- TFTC histone acetylation complex: enables, NAS PMID:15115762
- Fibronectin complex: enables, IPI PMID:20541508
- ZNT2-ZNT10 proton-coupled zinc antiporter complex: enables, NAS PMID:26728129
- ZNT2 proton-coupled zinc antiporter homodimer: enables, IDA PMID:21289295
- ZNT1-ZNT2 proton-coupled zinc antiporter complex: enables, IDA PMID:25657003

GO term: zinc ion binding
Binding to a zinc ion (Zn).
Identifier: GO:0008270
Synonyms: zinc binding; Zn binding
Parent terms: is a transition metal ion binding
